PD178051
Homo sapiens, Probes & Drugs

Targets (6):
- RHODESAIN: biochemical pActivity 5.46
- AMPC: biochemical pActivity 6.15
- ALDH1A1 (aldehyde dehydrogenase 1 family member A1): biochemical pActivity 4.45
- RORC (RAR related orphan receptor C): biochemical pActivity 4.7
- MAPT (microtubule associated protein tau): biochemical pActivity 4.9
- FFP: biochemical pActivity 4.3
